microRNA set: Ksr2
Species: Mus musculus
Database: miEAA, miRTarBase mature

microRNAs (3):
- mmu-miR-149-5p
- mmu-miR-223-3p
- mmu-miR-541-5p
